steryl-beta-glucosidase activity
Xenopus laevis, Gene Ontology annotations

Catalysis of the reaction: cholesteryl-beta-D-glucoside + H2O = D-glucose + cholesterol.

Identifier: GO:0050295
Synonyms: steryl-b-glucosidase activity
Parent terms: is a beta-glucosidase activity
Aspect: molecular function
Evidence codes: IEA electronic annotation

Genes annotated directly (1):
- gba1.L (glucosylceramidase beta 1 L homeolog): enables, IEA
